Organism: Saccharomyces cerevisiae
Source: YeastEnrichr library GO Cellular Component 2018
Set type: genes annotated to a Gene Ontology cellular component

Genes (24):
- ALO1 (D-arabinono-1,4-lactone oxidase)
- ATG32 (mitophagy protein ATG32)
- FIS1 (Fis1p)
- FUN14 (Fun14p)
- FZO1 (mitofusin)
- GEM1 (ERMES complex Ca(2+)-binding regulatory GTPase GEM1)
- GUT2 (glycerol-3-phosphate dehydrogenase)
- HFD1 (hexadecenal dehydrogenase)
- ISC1 (inositol phosphosphingolipid phospholipase)
- MCR1 (cytochrome-b5 reductase)
- MIM1 (Mim1p)
- MIM2 (Mim2p)
- OM14 (Om14p)
- OM45 (Om45p)
- POR1 (porin POR1)
- SAM50 (SAM complex subunit SAM50)
- TAZ1 (lysophosphatidylcholine acyltransferase)
- TOM20 (TOM complex receptor protein TOM20)
- TOM22 (Tom22p)
- TOM5 (Tom5p)
- TOM70 (protein channel TOM70)
- TOM71 (protein channel TOM71)
- UGO1 (mitofusin complex protein UGO1)
- XDJ1 (Xdj1p)

Set: integral component of mitochondrial outer membrane (GO:0031307)
